Negative Regulation of Striated Muscle Cell Apoptotic Process (GO:0010664)
Homo sapiens, Enrichr library GO Biological Process 2026

Set type: genes annotated to a Gene Ontology biological process
Resource: http://www.geneontology.org/

Genes (13):
BMP7, NUPR1, PPP1R10, GATA4, HAND2, NKX2-5, ADRB2, ATP5IF1, MDK, GPR35, NRG1, BAG3, NACA
